Organism: Homo sapiens
Source: Harmonizome dataset HuGE Navigator Gene-Phenotype Associations
Set type: phenotype
Association: gene-phenotype associations by automated GWAS curation
Measurement: genetic association by text-mining

Genes (47):
ADIPOQ, ADRA2A, ADRB2, ADRB3, AGRP, AHSG, APOC3, AR, ARAP1, BCL11A, BDNF, CDKAL1, CLOCK, COMT, CYP17A1, DUSP9, FTO, GREM1, IL18, IL1B, IL1RN, IL6, INSR, IRS1, KCTD15,
LEP, LEPR, MC3R, MC4R, NAMPT, NMB, NOD2, NPBWR1, NPFFR2, NPY, PCSK1, POMC, PPARG, SEC16B, SERPINE1, SH2B1, SLC6A4, SRD5A1, SRD5A2, TCF7L2, TMEM18, TRHR

Set: Thinness
